# coenzyme A binding

Organism: Danio rerio
Source: Gene Ontology annotations
Aspect: molecular function
Evidence codes: ISS sequence or structural similarity

Binding to coenzyme A, 3'-phosphoadenosine-(5')diphospho(4')pantatheine, an acyl carrier in many acylation and acyl-transfer reactions in which the intermediate is a thiol ester.

Genes annotated directly (1):
- tmem120aa (transmembrane protein 120Aa): enables, ISS

Identifier: GO:0120225
Synonyms: CoA binding
Parent terms: is a anion binding; is a nucleoside phosphate binding; is a heterocyclic compound binding; is a sulfur compound binding
